# GOBP_REGULATION_OF_MONOCYTE_DIFFERENTIATION

Organism: Homo sapiens
Source: MSigDB 2026.2.Hs, GO biological process

regulation of monocyte differentiation

Members (17):
- ACIN1 (apoptotic chromatin condensation inducer 1)
- APCS (amyloid P component, serum)
- CD4 (CD4 molecule)
- CD74 (CD74 molecule)
- CDK6 (cyclin dependent kinase 6)
- CSF1 (colony stimulating factor 1)
- CTNNBIP1 (catenin beta interacting protein 1)
- DCSTAMP (dendrocyte expressed seven transmembrane protein)
- FES (FES proto-oncogene, tyrosine kinase)
- FOXP1 (forkhead box P1)
- HLA-DRB1 (major histocompatibility complex, class II, DR beta 1)
- HOXA7 (homeobox A7)
- IL34 (interleukin 34)
- IRF7 (interferon regulatory factor 7)
- MIR125B1 (microRNA 125b-1)
- MYC (MYC proto-oncogene, bHLH transcription factor)
- ZFP36L1 (ZFP36 like 1 zinc finger CCCH-type)

Exact source: GO:0045655
